Organism: Homo sapiens
Source: GenCC gene-disease validity submissions

Genes (19):
- MIF (macrophage migration inhibitory factor): supportive (autosomal recessive, Orphanet) PMID:16179637
- CFTR (CF transmembrane conductance regulator): strong (autosomal recessive, Labcorp Genetics (formerly Invitae)) PMID:1695717 PMID:7691345; definitive (autosomal recessive, Laboratory for Molecular Medicine); definitive (autosomal recessive, Myriad Women's Health); supportive (autosomal recessive, Orphanet) PMID:22214395; 2 more
- CEACAM3 (CEA cell adhesion molecule 3): supportive (autosomal recessive, Orphanet) PMID:20047061
- GSTM3 (glutathione S-transferase mu 3): supportive (autosomal recessive, Orphanet) PMID:28289476
- SERPINA1 (serpin family A member 1): supportive (autosomal recessive, Orphanet) PMID:19738092
- CLCA4 (chloride channel accessory 4): supportive (autosomal recessive, Orphanet) PMID:23073314
- GCLC (glutamate-cysteine ligase catalytic subunit): supportive (autosomal recessive, Orphanet) PMID:16690975
- DCTN4 (dynactin subunit 4): supportive (autosomal recessive, Orphanet) PMID:22772370
- SLC11A1 (solute carrier family 11 member 1): supportive (autosomal recessive, Orphanet) PMID:28756021
- SLC6A14 (solute carrier family 6 member 14): supportive (autosomal recessive, Orphanet) PMID:28756021
- KCNN4 (potassium calcium-activated channel subfamily N member 4): supportive (autosomal recessive, Orphanet) PMID:29915289
- EDNRA (endothelin receptor type A): supportive (autosomal recessive, Orphanet) PMID:20028935
- HFE (homeostatic iron regulator): supportive (autosomal recessive, Orphanet) PMID:30291871
- SLC26A9 (solute carrier family 26 member 9): supportive (autosomal recessive, Orphanet) PMID:28756021
- TGFB1 (transforming growth factor beta 1): supportive (autosomal recessive, Orphanet) PMID:18424453
- HMOX1 (heme oxygenase 1): supportive (autosomal recessive, Orphanet) PMID:28289476
- SLC9A3 (solute carrier family 9 member A3): supportive (autosomal recessive, Orphanet) PMID:28756021
- STX1A (syntaxin 1A): supportive (autosomal recessive, Orphanet) PMID:23572023
- CEACAM6 (CEA cell adhesion molecule 6): supportive (autosomal recessive, Orphanet) PMID:20047061

Disease: cystic fibrosis
Identifier: MONDO:0009061
